Organism: Mus musculus
Source: MSigDB 2026.2.Mm, GO biological process

Members (292):
Map1lc3a, Wnt9b, Cyp24a1, Nuak2, Atg14, Slc34a1, Cartpt, Atg7, Alb, Vps41, Srms, Rrp8, Fads1, Syk, Pld1, Fos, Wrn, Gprin3, Nupr2, Wipi1, Sesn2, Cpeb4, Hnrnpl, Prkag2, Pmaip1,
Myh13, Tbc1d7, Impact, Trim32, Ttc5, Axin1, Gcgr, Tnfrsf11a, Prr5, Srebf2, Rnase4, Rps6kb1, Zc3h12a, Cdon, Bmpr2, Prkaa2, Pak6, Ppm1d, Pak4, Kcnb1, Pck1, Elapor1, Mapk8, Kics2, Sh3glb1,
Eif2ak4, Trim24, Atf4, Wnt4, Slc38a2, Rnf152, Wdr45b, Cul1, Gba1, Mfsd2a, Castor1, Slco2b1, Csnk1a1, 4921509C19Rik, Prkaca, Mapk3, Pdk4, Atxn3, Wdr24, Src, Ube2d1, Sar1b, Ehmt2, Cyp27b1, Fcor,
Xbp1, Tfeb, Kcnj11, Hnrnpa1, Flcn, Ucn3, Prkch, Scd4, Tsc2, Tcf7l2, Asns, Prmt1, Myod1, Gcn1, Wipi2, Crebbp, Nprl3, Jmy, Rxrb, Yme1l1, Med1, Gas6, Mybbp1a, Srebf1, Ywhaz,
Slc2a1, Bcl2, Wdr45, Upp1, Foxa3, Otub1, Lamtor4, Casr, Prkab1, Kdm6a, Bhlha15, Postn, Krt20, Mlst8, Lamtor3, Rps25, Dram1, Ctsl, Pik3c2a, Lars1, Rxra, Eif4g1, Map3k5, Ube3a, Sfrp1,
Folr2, Mios, Pak5, Lamtor5, Glul, Vdr, Ywhag, Ucp2, Hspa5, Mapk1, Kat5, Szt2, Ubr5, Tnrc6a, Eif2ak3, Foxo1, Nfe2l2, Stk11, Sesn1, Psenen, Rbx1, Akt1, Sesn3, Gabarap, Gpr155,
Pik3c3, Atg4b, Mdm2, Usp4, Plin3, Samtor, Ube2w, Eif2ak2, Mcu, Sec13, Snw1, Abcc8, Lamtor2, Ep300, Fam107a, Pak2, Kptn, Slc39a4, Nmt1, Wdr59, Pak1, Lcn2, Ppara, Mup1, Tsc1,
Inhba, Zfyve1, Chka, Aldoa, Slc38a3, Pim1, Pik3c2b, Gdap1, 4933438K21Rik, Suv39h1, Pcsk9, Smdt1, Clec16a, Becn1, Rheb, Atf2, Dnajc15, Rragb, Dsc2, Btrc, Stk24, Depdc5, Prkab2, Ulk1, Snai2,
Atg5, Col1a1, Srf, Ifi207, Ucn2, Gck, Nprl2, Ncoa3, Inhbb, Ppard, Sirt1, Rragc, Hal, Pdia3, Zdhhc3, Prkacb, Deptor, Folr1, Mtor, Cadps2, Lamp2, Slc39a5, Becn2, Atf3, Sar1a,
Eif2s1, Ambra1, Fnip1, Comt, Higd1a, Slc7a5, Pdk2, Gabarapl1, Cd68, Lpl, Cul3, Itfg2, Ncoa1, Rictor, Lamtor1, Klhl22, Foxo3, Hrk, Stk26, Tbk1, Otud3, Kank2, Fbxo22, Jun, Gas2l1,
Fas, Mapkap1, Trp53, Mat2a, Akt1s1, Penk, Micu1, Map1lc3b, Wnt2b, Cdkn2b, Rragd, Pick1, Pik3r4, Tbl2, Usp7, Stambpl1, Tulp3, Prkag3, Ogt, Plin2, Mn1, Klf10, Gabarapl2, Acvr2a, Nlk,
Prkag1, Fes, Pak3, Prkaa1, Rraga, Angptl4, Cdkn1a, Lep, Mtmr3, Prkd1, Hmox2, Phex, Seh1l, Ripor1, Rptor, Lrrk2, Rnf167

Gene set: GOBP_CELLULAR_RESPONSE_TO_NUTRIENT_LEVELS
cellular response to nutrient levels
Exact source: GO:0031669
